microRNA set: OSBPL10
Species: Homo sapiens
Database: miEAA, NPInter mature

microRNAs (12):
- hsa-miR-381-3p
- hsa-miR-4276
- hsa-miR-335-3p
- hsa-miR-624-3p
- hsa-miR-300
- hsa-miR-655-3p
- hsa-miR-2054
- hsa-miR-3065-3p
- hsa-miR-376a-3p
- hsa-miR-376b-3p
- hsa-miR-486-3p
- hsa-miR-1257
